negative regulation of inflammatory response (GO:0050728)
Danio rerio, FishEnrichr library GO Biological Process GeneRIF Predicted zscore

Set type: genes predicted for the term from their co-expression with genes already linked to it

Genes (75):
il7r, rac2, ptpn6, ifng1r, msna, gpr183a, tnfa, mpeg1.1, ticam1, m17, enpp1, spi1b, irf7, brd2a, nphs2, ddit3, prdm1a, aicda, kdm7aa, lyn, csf3a, pitpnaa, cdkn1bb, optn, egr1,
tlr5b, cldnb, trpv1, rbp7a, cd180, tnfrsf1a, runx3, mafba, il6, def6a, ptgs2a, gadd45aa, havcr1, cxcr4b, cxcr4a, fosl2, casp8, id3, ccr7, il1b, slc7a7, marchf8, tspan36, stat6, ctsk,
grna, mmp9, il4, nod2, wasb, rgs2, mmp13a.1, sdc4, cxcl11.1, gpr132b, traf6, hs1bp3, sting1, ponzr1, myd88, tnfb, zap70, ifi30a, tlr5a, rab1ab, pmaip1, inpp5d, cxcl8a, ptbp1a, cxcl8b.1
